Organism: Rattus norvegicus
Source: Alliance of Genome Resources disease annotations
Evidence codes: IEA electronic annotation

Associated genes (40):
- Bdnf (brain-derived neurotrophic factor): marker via orthology, IEA based on BDNF (Hsa)
- Thbs1 (thrombospondin 1): implicated via orthology, IEA based on THBS1 (Hsa)
- Esr2 (estrogen receptor 2): implicated via orthology, IEA based on ESR2 (Hsa)
- Tlr4 (toll-like receptor 4): implicated via orthology, IEA based on TLR4 (Hsa)
- Eln (elastin): marker via orthology, IEA based on ELN (Hsa)
- Mmp9 (matrix metallopeptidase 9): implicated via orthology, IEA based on MMP9 (Hsa)
- Cyp1b1 (cytochrome P450, family 1, subfamily b, polypeptide 1): implicated via orthology, IEA based on CYP1B1 (Hsa)
- Nos3 (nitric oxide synthase 3): implicated via orthology, IEA based on NOS3 (Hsa)
- Col6a3 (collagen type VI alpha 3 chain): implicated via orthology, IEA based on COL6A3 (Hsa)
- Myoc (myocilin): implicated via orthology, IEA based on MYOC (Hsa)
- Adipoq (adiponectin, C1Q and collagen domain containing): implicated via orthology, IEA based on ADIPOQ (Hsa)
- Cdkn1a (cyclin-dependent kinase inhibitor 1A): implicated via orthology, IEA based on CDKN1A (Hsa)
- Cav2 (caveolin 2): implicated via orthology, IEA based on CAV2 (Hsa)
- Ogg1 (8-oxoguanine DNA glycosylase): implicated via orthology, IEA based on OGG1 (Hsa)
- Wdr36 (WD repeat domain 36): implicated via orthology, IEA based on WDR36 (Hsa)
- Gstt1 (glutathione S-transferase theta 1): implicated via orthology, IEA based on GSTT1 (Hsa)
- Gstm2 (glutathione S-transferase mu 2): implicated via orthology, IEA based on GSTM1 (Hsa)
- Loxl1 (lysyl oxidase-like 1): implicated via orthology, IEA based on LOXL1 (Hsa)
- Ntm (neurotrimin): implicated via orthology, IEA based on NTM (Hsa)
- Pon1 (paraoxonase 1): implicated via orthology, IEA based on PON1 (Hsa)
- Tp53 (tumor protein p53): implicated via orthology, IEA based on TP53 (Hsa)
- Apoe (apolipoprotein E): implicated via orthology, IEA based on APOE (Hsa)
- Asb10 (ankyrin repeat and SOCS box-containing 10): implicated via orthology, IEA based on ASB10 (Hsa)
- Adrb2 (adrenoceptor beta 2): implicated via orthology, IEA based on ADRB2 (Hsa)
- Mmp1b (matrix metallopeptidase 1b (interstitial collagenase)): implicated via orthology, IEA based on MMP1 (Hsa)
- Mmp1 (matrix metallopeptidase 1): implicated via orthology, IEA based on MMP1 (Hsa)
- Efemp1 (EGF-like fibulin extracellular matrix protein 1): implicated via orthology, IEA based on EFEMP1 (Hsa)
- Glul (glutamate-ammonia ligase): marker via orthology, IEA based on GLUL (Hsa)
- Tnf (tumor necrosis factor): implicated via orthology, IEA based on TNF (Hsa)
- Opa1 (OPA1, mitochondrial dynamin like GTPase): implicated via orthology, IEA based on OPA1 (Hsa)
- Sod2 (superoxide dismutase 2): implicated via orthology, IEA based on SOD2 (Hsa)
- Edn1 (endothelin 1): marker via orthology, IEA based on EDN1 (Hsa)
- Acvr1 (activin A receptor type 1): implicated via orthology, IEA based on ACVR1 (Hsa)
- Gstm1 (glutathione S-transferase mu 1): implicated via orthology, IEA based on GSTM1 (Hsa)
- Cav1 (caveolin 1): implicated via orthology, IEA based on CAV1 (Hsa)
- Ntf4 (neurotrophin 4): implicated via orthology, IEA based on NTF4 (Hsa)
- Gucy1a1 (guanylate cyclase 1 soluble subunit alpha 1): implicated via orthology, IEA based on Gucy1a1 (Mmu)
- Optn (optineurin): implicated via orthology, IEA based on OPTN (Hsa)
- Mbl2 (mannose binding lectin 2): marker via orthology, IEA based on MBL2 (Hsa)
- Lamb2 (laminin subunit beta 2): implicated via orthology, IEA based on LAMB2 (Hsa)

Further genes annotated to more specific terms (1):
- Pax6 (paired box 6)

Disease: primary open angle glaucoma
An open-angle glaucoma that is characterized by the absence of any apparent obstruction of aqueous outflow through the trabecular meshwork with gonioscopy, but often with elevated intraocular pressure.
Identifier: DOID:1070
Synonyms: chronic simple glaucoma; POAG
Parent terms: is a open-angle glaucoma
Child terms with annotated genes: juvenile glaucoma (2)
